Organism: Homo sapiens
Source: miEAA, miRTarBase mature

microRNAs (40):
hsa-miR-10a-5p, hsa-miR-10b-5p, hsa-miR-1225-5p, hsa-miR-1229-5p, hsa-miR-1266-3p, hsa-miR-1293, hsa-miR-155-5p, hsa-miR-197-5p, hsa-miR-2116-5p, hsa-miR-22-5p, hsa-miR-26b-3p, hsa-miR-3132, hsa-miR-3145-5p, hsa-miR-370-5p, hsa-miR-378j, hsa-miR-3925-3p, hsa-miR-4282, hsa-miR-4330, hsa-miR-4483, hsa-miR-4539, hsa-miR-4677-5p, hsa-miR-4680-5p, hsa-miR-4696, hsa-miR-490-3p, hsa-miR-495-3p,
hsa-miR-508-5p, hsa-miR-5688, hsa-miR-5700, hsa-miR-619-3p, hsa-miR-622, hsa-miR-635, hsa-miR-6507-5p, hsa-miR-6732-3p, hsa-miR-6774-5p, hsa-miR-6793-3p, hsa-miR-6802-3p, hsa-miR-6839-5p, hsa-miR-6879-3p, hsa-miR-7-1-3p, hsa-miR-7-2-3p

microRNA set: MTRNR2L7
